Organism: Homo sapiens
Source: Enrichr library Elsevier Pathway Collection
Set type: genes taking part in a curated pathway
Resource: http://www.transgene.ru/disease-pathways/

Genes (28):
AKT1, CTNNB1, EGFR, ERBB2, ESR1, FBXO5, FLT1, FLT4, HGF, HIF1A, IGF1R, JAG1, KDR, LPAR2, LPAR3, MET, MTOR, NOTCH3, NTRK2, PDGFA, PDGFB, PDGFRA, PDGFRB, PPM1D, TGFB1,
TGFBR1, VEGFA, WNT7A

Gene list: Proteins with Altered Expression in Ovarian Cancer
